Organism: Homo sapiens
Source: GenCC gene-disease validity submissions

Genes (1):
- ALG13 (ALG13 UDP-N-acetylglucosaminyltransferase subunit): limited (x-linked, Ambry Genetics); strong (x-linked, Ambry Genetics); strong (x-linked, Labcorp Genetics (formerly Invitae)) PMID:22492991 PMID:23033978; supportive (x-linked, Orphanet) PMID:22492991; 2 more

Disease: developmental and epileptic encephalopathy, 36
Identifier: MONDO:0010472
